Organism: Sus scrofa
Source: Gene Ontology annotations
Aspect: cellular component
Evidence codes: IBA biological aspect of ancestor; IEA electronic annotation

Genes annotated directly (2):
- TAS1R2: part of, IBA; IEA
- TAS1R3: part of, IEA

GO term: sweet taste receptor complex
A protein complex which is capable of sweet taste receptor activity.
Identifier: GO:1903767
Parent terms: is a taste receptor complex
